Compound: SB-278538
Species: Homo sapiens
Database: Probes & Drugs

Targets (4):
- CSNK1D (casein kinase 1 delta): inhibitor; biochemical pActivity 5.92
- CSNK1E (casein kinase 1 epsilon): inhibitor; biochemical pActivity 5.65
- MAPK14 (mitogen-activated protein kinase 14): inhibitor; biochemical pActivity 7.22
- MAPKAPK2 (MAPK activated protein kinase 2): inhibitor; biochemical pActivity 6.53
